histone H4K16 acetyltransferase activity
Macaca mulatta, Gene Ontology annotations

Catalysis of the reaction: acetyl-CoA + histone H4 L-lysine (position 16) = CoA + histone H4 N6-acetyl-L-lysine (position 16). This reaction represents the addition of an acetyl group to the lysine at position 16 of histone H4.

Identifier: GO:0046972
Synonyms: histone acetylase activity (H4-K16 specific); histone acetyltransferase activity (H4-K16 specific); histone lysine acetyltransferase activity (H4-K16 specific)
Parent terms: is a histone H4 acetyltransferase activity
Aspect: molecular function
Evidence codes: IBA biological aspect of ancestor; IEA electronic annotation

Genes annotated directly (4):
- ING3 (inhibitor of growth family member 3): enables, IEA
- KAT5 (lysine acetyltransferase 5): enables, IBA; IEA
- KAT6A (lysine acetyltransferase 6A): enables, IEA
- KAT8 (lysine acetyltransferase 8): enables, IEA; IBA
